negative regulation of cell death (GO:0060548)
Danio rerio, FishEnrichr library GO Biological Process GeneRIF

Set type: genes linked to the term through PubMed papers that mention both

Genes (9):
- dmrta2 (DMRT like family A2)
- foxo1a (forkhead box O1 a)
- dhfr (dihydrofolate reductase)
- neurog1 (neurogenin 1)
- fgfr1a (fibroblast growth factor receptor 1a)
- tp53 (tumor protein p53)
- sox19b (SRY-box transcription factor 19b)
- dre-mir-182 (microRNA 182)
- hes1 (hes family bHLH transcription factor 1)
